CDC-like kinase 1 (CLK1)
Therapeutic Target Database, patented-recorded target

Gene: CLK1
Synonyms: Dual specificity protein kinase CLK1; CLK; CDClike kinase 1
Class: Kinase
EC number: EC 2.7.12.1
Function: Phosphorylates serine- and arginine-rich (SR) proteins of the spliceosomal complex and may be a constituent of a network of regulatory mechanisms that enable SR proteins to control RNA splicing. Phosphorylates: SRSF1, SRSF3 and PTPN1. Regulates the alternative splicing of tissue factor (F3) pre-mRNA in endothelial cells and adenovirus E1A pre-mRNA. Dual specificity kinase acting on both serine/threonine and tyrosine-containing substrates.

Drugs by highest clinical status
Patented: TG003 (inhibitor)
Investigative: KH-CB19 (inhibitor); ML315 (inhibitor); PMID23642479C17 (inhibitor); leucettine L41 (inhibitor)
